Organism: Homo sapiens
Source: miEAA, miRWalk GO mature

microRNAs (8):
hsa-miR-26b-5p, hsa-miR-335-5p, hsa-miR-155-5p, hsa-let-7b-5p, hsa-miR-375-3p, hsa-miR-103a-3p, hsa-miR-16-5p, hsa-miR-25-3p

microRNA set: GO0004740 pyruvate dehydrogenase acetyl transferring kinase activity
